Organism: Homo sapiens
Source: Harmonizome dataset GeneRIF Biological Term Annotations
Set type: biological term
Association: gene-biological term associations from literature-supported statements describing functions of genes
Measurement: association by literature curation

Genes (44):
HLA-G CDKN2A PKD2 LGALS3 ITGA2 RASSF1 NFAT5 NPPB TP53 MYC CYP3A4 GP1BA HCRTR1 CDKN2C TK1 STOML2 DKK1 KIT BRAF F5 TANK TFF1 TERF2 CDKN1B TERF1
IL6 MIR203A MYD88 TET2 ACE AXIN1 EPOR MAPK9 MTAP ULK4 KLRK1 CCL3 SOCS1 CDKN2B PPP2R2B CDKN1A TERC COL2A1 IFNG

Gene set: undetermined
